Transcription factor: RBPJL (recombination signal binding protein for immunoglobulin kappa J region like)
Species: Homo sapiens
Database: ChEA3 tissue library, lung
Content: genes co-expressed with the factor in samples of this tissue

Co-expressed genes (300):
RP11-160N1.8 TRIM43CP RP1-272E8.2 RP13-977E11.1 CCNB2P1 BSNDP4 RP3-492P14.2 CH507-236L23.4 PRSS58 CTC-235G5.2 OR4A46P RP4-614C10.3 RP11-335L23.2 OR4C9P RP11-603B13.1 VN1R70P CTD-2564P9.3 CLDN25 OR52E6 FAM90A6P RP11-813N20.2 RP11-983G14.2 AC079776.6 AC007115.3 RP11-775A1.2
FAF2P1 OR5L2 AC063976.1 SETP15 AC006022.4 USP17L18 RP4-555N2.4 EXTL2P1 AC012075.1 RP11-589F4.2 CSHL1 IGHEP1 ACTRT1 RP11-554D14.1 CRYAA EEF1DP8 AC016907.2 RP11-60C6.3 MTND2P11 AP001425.14 OR11H6 AC073135.2 RP11-983G14.5 RAB42P1 SAPCD2P4
ZNF285CP RP11-127H13.1 RP11-61D1.3 RP11-278L15.3 RP11-659P15.2 TGM7 HNRNPCP9 RP11-296C13.1 AC062016.3 AGGF1P4 TACC1P1 OR4C14P SPMIP7 ST13P14 C7orf33 OR4A43P MMP26 RP11-810K23.10 OR4A18P OR6C74 RP11-382F24.1 RP11-670N15.2 KRTAP4-6 SCGB1D1 SPPL2C
OR6B2 RP11-68L18.2 BRD7P5 ANKRD26P2 CCDC166 MTCYBP29 KRTAP12-2 CLDN17 RP11-59E19.3 MRGPRX4 OR9L1P TUBA3GP OR11H4 OR2M4 MTND4P34 AC111200.7 ICE2P2 OR2M5 SLITRK2 RP11-314A15.2 RAC1P8 RP11-158N24.1 LL0XNC01-221F2.2 MTND5P23 OR10A2
OR9A1P PTCD2P2 VN1R96P DUX4L20 DUX4L22 DUX4L23 DUX4L24 FAM47C CICP18 RP11-81M19.1 FGF3 RP11-521C20.1 PPP1R26P4 RP11-449H3.1 OR1G1 IFNWP18 AC018634.9 UBTFL5 SSU72L2 POM121L8P RP11-368M16.10 ANHX UGT2B26P RP11-651J20.1 CTC-344H19.6
OR11K2P RP11-267M23.6 RP5-996D20.3 RP3-347M6.2 CENPUP1 OR4V1P RPSAP32 SEPHS1P6 MGAT2P2 RESP18 MYCLP2 RP11-638L3.2 RP3-468B3.4 RAET1M RP11-107P7.2 RP13-359K18.1 AC004837.3 ASNSP6 PHB1P17 RP11-282M16.1 AF003529.2 RP11-614F17.1 CTC-209L16.1 UGT2B25P TRPC7
RP11-366N18.2 AC092646.1 OR4G1P OR8A3P OR4A50P RP11-641C17.4 OR7E121P RP11-123G9.1 GPRASP3P1 TUBBP11 CYP11B2 NENFP3 FNDC3CP RP11-321E2.8 FAM166AP1 GHC-602D8.2 PGAM3P RP11-463J7.1 RP1-37N7.6 RP11-399D15.1 RP11-646J21.7 MTCYBP15 OR52M2P RP11-769N21.2 PRM1
OR5M8 HM190170.1 CTD-2336H13.1 NMNAT1P2 Z84721.4 FAM47B TRIM60P19 CEACAM18 RP11-386I14.2 RP11-323K10.1 RP11-278L15.4 RP11-216F5.1 OR51B2 TNP2 RP11-56P9.11 OR5AQ1P IGHV3-57 NKX6-3 RP11-119H12.3 OSBPL9P4 AKR7A2P1 OR1X5P SIGLEC28P EIF4EBP2P3 MTND5P18
AC092170.1 RP11-1360M22.2 CTAGE14P CTD-2350C19.5 GCSHP1 RP1-300I2.2 RP11-172C16.5 ZNF648 LRIT1 CDK2AP2P3 ZNF971P RP11-500M10.1 OR52H1 OR10AG1 TMCO5A IFNNP CTD-2343P13.1 OR51A6P MTND1P31 OR9G1 CTD-2557P19.4 LARP7P4 PMPCAP1 AC010153.3 RP11-307E17.9
OR5B17 PVALEF REXO1L5P RP11-216M21.4 OR5M9 CNN2P8 RP11-529P9.1 GVINP2 FTH1P27 NEK4P3 LARP1BP3 BTN1A1 RP11-613G13.1 SLC38A8 YRDCP3 RP11-810K23.6 AC003682.17 AC103564.6 CER1 RP11-485C11.1 RP11-438N5.4 APOOP4 FAM90A27P SPEM2 OR2Y1
PABPC1P7 MTCO1P8 SNX18P14 OR5H5P RP11-707M1.9 KCNK4 EXOGP1 RIT2 MTCYBP8 ARHGAP42P3 RP11-377H23.1 STIP1P3 AC004062.2 RP11-392L5.2 ZSCAN5C RP11-432M8.16 GLRA2 RP11-643A5.1 RP11-149F8.3 IL22RA2 DRD5P2 PDYN CKAP2P1 SOD2P1 SPATA31D2P
SOX30 RP11-536C10.20 OR4D7P RP11-232D9.2 SALL4P2 NPIPB8 NAP1L4P2 MTND3P5 RP11-54P19.1 GOLGA6B CENPIP1 RP11-545A16.3 RP11-126O22.4 OR6C5P CTB-49A3.1 CXADRP1 KRT37 CICP11 FAM90A14 AHCYP2 TMEM196 FAM90A5 MTHFD2P6 RP11-407P18.1 GABRG1
